Gene list: RSC3
Organism: Saccharomyces cerevisiae
Source: YeastEnrichr library PPI Hubs BioGRID 2018
Set type: interaction partners of the named gene

Genes (60):
ABF2, ABP1, ARD1, ARP7, ARP9, CCR4, COG6, DHH1, DSN1, HEK2, HHF1, HHF2, HHT1, HHT2, HMO1, HOG1, HSC82, HSP104, HTA1, HTA2, HTB1, HTL1, ISW1, MOT1, MPT5,
NAB2, NAT1, NAT5, NFI1, NPL6, ORC1, PDE2, PUF2, REB1, RFX1, RPC82, RSC1, RSC2, RSC3, RSC30, RSC4, RSC58, RSC6, RSC8, RSC9, RTT102, RVB1, RVB2, SFH1, SPT10,
SPT15, SPT21, SSA1, SSA2, SSE1, STH1, TRA1, VPS1, YGR054W, YTA7
